Organism: Rattus norvegicus
Source: Gene Ontology annotations
Aspect: biological process
Evidence codes: IDA direct assay

Genes annotated directly (1):
- Nlgn2 (neuroligin 2): involved in, IDA PMID:22528485

GO term: positive regulation of t-SNARE clustering
Any process that activates or increases the frequency, rate or extent of t-SNARE clustering.
Identifier: GO:1904034
Synonyms: up regulation of t-SNARE clustering; up-regulation of t-SNARE clustering; upregulation of t-SNARE clustering
Parent terms: is a regulation of t-SNARE clustering; is a positive regulation of protein localization to membrane
Regulates: positively regulates t-SNARE clustering
